Organism: Homo sapiens
Source: Enrichr library Rummagene kinases
Set type: gene sets mined from supplementary tables of open-access papers
Resource: https://rummagene.com/

Genes (30):
- HEATR5B (HEAT repeat containing 5B)
- WT1 (WT1 transcription factor)
- YY1 (YY1 transcription factor)
- LSM10 (LSM10, U7 small nuclear RNA associated)
- SLCO3A1 (solute carrier organic anion transporter family member 3A1)
- DNMT3A (DNA methyltransferase 3 alpha)
- FEZF2 (FEZ family zinc finger 2)
- NKX2-1 (NK2 homeobox 1)
- CNGA3 (cyclic nucleotide gated channel subunit alpha 3)
- ZNF831 (zinc finger protein 831)
- TRAPPC10 (trafficking protein particle complex subunit 10)
- CCND3 (cyclin D3)
- NRAS (NRAS proto-oncogene, GTPase)
- HINT3 (histidine triad nucleotide binding protein 3)
- NPR1 (natriuretic peptide receptor 1)
- HEXIM1 (HEXIM P-TEFb complex subunit 1)
- ADARB1 (adenosine deaminase RNA specific B1)
- FREM1 (FRAS1 related extracellular matrix 1)
- GPR17 (G protein-coupled receptor 17)
- LPIN1 (lipin 1)
- RAD9A (RAD9 checkpoint clamp component A)
- ABL1 (ABL proto-oncogene 1, non-receptor tyrosine kinase)
- MACF1 (microtubule actin crosslinking factor 1)
- NPM1 (nucleophosmin 1)
- CROCC (ciliary rootlet coiled-coil, rootletin)
- RXRA (retinoid X receptor alpha)
- FLT3 (fms related receptor tyrosine kinase 3)
- NF1 (neurofibromin 1)
- HKDC1 (hexokinase domain containing 1)
- RBM4 (RNA binding motif protein 4)

Gene list: PMC9389773-12943 2022 1635 MOESM3 ESM.xlsx-s232 FLT3-ITD-Unnamed 6 FLT3
Study: PMC9389773
